aminopeptidase activity
Canis lupus familiaris, Gene Ontology annotations

Catalysis of the hydrolysis of a single N-terminal amino acid residue from a polypeptide chain.

Identifier: GO:0004177
Parent terms: is a exopeptidase activity
Child terms with annotated genes: glutamyl aminopeptidase activity (1); initiator methionyl aminopeptidase activity (4); alanyl aminopeptidase activity (2); cysteine-type aminopeptidase activity (2); metalloaminopeptidase activity (21)
Aspect: molecular function
Evidence codes: IBA biological aspect of ancestor; IEA electronic annotation

Genes annotated directly (2):
- BLMH (bleomycin hydrolase): enables, IBA; IEA
- XPNPEP3 (X-prolyl aminopeptidase 3): enables, IEA; IBA

Genes annotated directly: enables, IEA (17):
- CTSH (cathepsin H)
- DNPEP (aspartyl aminopeptidase)
- ENPEP (glutamyl aminopeptidase)
- ERAP1 (endoplasmic reticulum aminopeptidase 1)
- JMJD7 (jumonji domain containing 7)
- KDM8 (lysine demethylase 8)
- LAP3 (leucine aminopeptidase 3)
- LNPEP (leucyl and cystinyl aminopeptidase)
- LTA4H (leukotriene A4 hydrolase)
- METAP1 (methionyl aminopeptidase 1)
- METAP2 (methionyl aminopeptidase 2)
- NPEPPS (aminopeptidase puromycin sensitive)
- PLBD1 (phospholipase B domain containing 1)
- RNPEP (arginyl aminopeptidase)
- TRHDE (thyrotropin releasing hormone degrading enzyme)
- XPNPEP1 (X-prolyl aminopeptidase 1)
- XPNPEP2 (X-prolyl aminopeptidase 2)

Further genes annotated to more specific terms (9):
- MMP16 (matrix metallopeptidase 16)
- ACTMAP (actin maturation protease)
- LVRN (laeverin)
- RNPEPL1 (arginyl aminopeptidase like 1)
- MMP14 (matrix metallopeptidase 14)
- METAP1D (methionyl aminopeptidase type 1D, mitochondrial)
- PEPD (peptidase D)
- AOPEP (aminopeptidase O (putative))
- ANPEP (alanyl aminopeptidase, membrane)
